# growth hormone receptor activity

Organism: Gallus gallus
Source: Gene Ontology annotations
Aspect: molecular function
Evidence codes: IBA biological aspect of ancestor; IEA electronic annotation

Combining with a growth hormone and transmitting the signal from one side of the membrane to the other to initiate a change in cell activity.

Genes annotated directly (1):
- GHR (growth hormone receptor): enables, IBA; IEA

Identifier: GO:0004903
Parent terms: is a cytokine receptor activity
